# positive regulation of miRNA metabolic process (GO:2000630)

Organism: Mus musculus
Source: miEAA, GO Annotations indirect mature

microRNAs (11):
- mmu-miR-124-3p
- mmu-miR-124-5p
- mmu-miR-136-5p
- mmu-miR-146b-5p
- mmu-miR-181a-5p
- mmu-miR-291b-3p
- mmu-miR-324-3p
- mmu-miR-466q
- mmu-miR-5126
- mmu-miR-541-5p
- mmu-miR-9-5p
